Organism: Homo sapiens
Source: Enrichr library Azimuth 2023
Set type: marker genes of a cell type
Resource: https://azimuth.hubmapconsortium.org/

Genes (9):
CHSY3 CLSTN2 COL25A1 INPP4B NCKAP5 NR2F2-AS1 STEAP4 SYNPO2 TEX41

Set: Adipose-L2-hSMC2
